Organism: Homo sapiens
Source: ChEA3 tissue library, brain
Content: genes co-expressed with the factor in samples of this tissue

Co-expressed genes (300):
RAP1BP3, RPL5P13, ZNF480, RP11-550A9.1, CTD-2022H16.1, AF196972.3, TPH2, FMO5, GADL1, CFAP69, TIGD1, TMEM236, AC009518.2, AKR1B15, DYNAP, RDH16, CIROZ, ALPK1, ZNF793, PARP15, HTN1, KLRD1, CTCFL, CCDC125, NXNL2,
ZC3H11D, FBXO48, GALR1, TRAPPC3L, LONRF2P1, RP11-153M7.3, DELEC1, SPATA6L, SLC22A25, RPS26P21, ZDHHC15, C4BPB, LDHAL6CP, CASP14, IKZF3, RP11-749H20.3, EFCAB3, ASB3, KIF18A, HSD17B2, LINC02898, ZNF562, AC008072.1, EYS, AP002962.1,
TCF23, RP11-307A17.2, EPPIN, HTN3, CTC-281F24.3, ACOT11, ACSM2A, TCAF2, TNFRSF9, RP11-386I23.1, GCSAML, F2RL3, RP11-402K9.1, HCAR1, CASP10, ARHGAP15, TMEM212, AL023806.1, RP11-124L9.2, ANKLE1, ADGRE2, HTRA4, ZNF969P, SLFN12L, NHSL1,
POLR2J3, RP11-568K15.1, TECRL, UGT1A1, TMEM182, CYSLTR1, CYB5R5, HELB, NIBAN3, NDC80, TOGARAM2, TRIM72, REXO1L1P, ZNF665, KCNK6, ALG11, MPV17L, KYNU, ZNF670-ZNF695, CYP1A2, RP1-76C18.1, ZNF471, RP11-10O17.1, MYLK3, ZNF286A,
POTEC, PDE6A, PATE4, KIR3DX1, TMC2, MDM4, OLA1P3, WNK3, RP5-1000K24.2, LY9, ANKRD20A19P, STAG3L2, HAT1, ATP10B, GTF2IP7, EFCAB6, BAZ2B, ADGRF1, SLC14A2, MYOM3, CCDC122, RP11-792A8.1, TNRC6B, SHC4, ABCA9,
XAF1, SLC5A1, SEC14L6, APOL4, FRK, RP11-484L7.2, RP11-455G16.1, RP11-286N22.8, ZNF8, SLC30A2, PTGR3, RPAP2, CNOT9, YWHAQP5, FAM221A, CSPP1, KDM5A, ZNF737, SLC47A1, CA5A, ADH4, ANKRD10, C4orf36, KLRK1, PCDHA4,
PTPN7, ORC4, ZBTB8B, ABCC9, ZNF559, RPS6KA5, WDPCP, AMD1P4, VNN3P, MRLN, ASTN2, AC008565.1, IYD, ZNF286B, KLF8, ADGRD2, RASEF, AL365202.1, CNKSR3, ERVW-1, SHISA9, CCL28, PCBD2, MYCBPAP, GSTO2,
IL12RB1, SFT2D2, SNRPGP10, RP1-130G2.1, KCNA7, ACTR3C, CPN2, SCIN, ZNF814, KLHL6, ANKRD36C, SH2D3A, BSND, CYP3A5, SPN, ABO, POU5F2, NPAP1, CA5B, DPYSL2, ZNF716, GGT6, CATSPERB, FER1L5, PPIP5K2,
AC016712.1, RP11-536C10.3, SULT1C5P, INTU, GBP4, RP11-526A4.1, TRAPPC2, FAM241A, ARID4A, CTD-2206N4.4, REDIC1, KCNE4, FAM228B, C2orf81, CLEC7A, RP11-646I6.3, RP11-515E23.1, HNRNPA1P54, CTD-2554C21.2, IL21R, WTIP, ADNP, FBXO15, LINC02210, MIPOL1,
APOL6, CFAP107, TMEM154, FSIP2, L2HGDH, SNTG1, CCDC169, MCOLN3, MORC4, LGSN, AGO3, ARID2, ATP8B3, CCDC38, SBSPON, OPRM1, PROSER3, PTGIR, USP3, STK3, NECTIN4, NUGGC, LRIG2, SLC25A45, IFT81,
LSM12, PHAX, ITK, LILRA2, CCDC90B, TOR1AIP2, INO80C, ZNF785, EPS15P1, SLC16A10, ASB18, ABHD12B, FAM217A, IARS2P1, ACSM2B, PGBD2, WHAMMP3, IGFL4, NBEAL1, DENND2C, ZNF518B, TPTEP1, MEIOC, TLCD2, CLLU1,
NCMAP, ZNF431, AFG2A, OPRD1, PPP5D1P, ZNF556, TMPRSS4, TFPI, SPIB, SACK1F, C6orf62, TUBA1A, BMS1P1, GSG1, ADAMTSL3, USHBP1, CABP4, CCDC200, LRRC74B, IAH1, C5AR2, LRRC37A2, RP11-460G11.2, MRPS17P1, MLANA

Transcription factor: ZNF611 (zinc finger protein 611)
